Disease: Squamous cell carcinoma of the esophagus
Species: Homo sapiens
Database: Orphanet rare diseases and associated genes
Description: Esophageal squamous cell carcinoma (ESCC) is a type of esophageal carcinoma (EC) that can affect any part of the esophagus, but is usually located in the upper or middle third.
Identifier: ORPHA:99977
Parent terms: is a Carcinoma of esophagus

Associated genes (4):
- DLEC1 (DLEC1 cilia and flagella associated protein): candidate gene tested, (not yet assessed) PMID:10213508
- RNF6 (ring finger protein 6): candidate gene tested, (not yet assessed) PMID:12154016
- TGFBR2 (transforming growth factor beta receptor 2): candidate gene tested, (not yet assessed) PMID:17680270
- WWOX (WW domain containing oxidoreductase): major susceptibility factor, PMID:11956080 PMID:22213016
